# ZNF235 human tf ARCHS4 coexpression

Organism: Homo sapiens
Source: Enrichr library ARCHS4 TFs Coexp
Set type: genes whose expression correlates most with the named gene across public RNA-seq samples
Resource: http://amp.pharm.mssm.edu/archs4

Genes (299):
EPC1, AVIL, LINC02210, XRRA1, GPR17, SIRT2, G2E3, AKAP9, PTGR3, P2RX5-TAX1BP3, RPAP2, U91328.2, CTD-2285G11.1, CLLU1, RP11-437B10.1, TYW5, SLC36A2, RPS15AP36, PCBP2P1, TRPV3, LDHBP1, SOX6, FRMPD3, RP11-484L7.2, FAM76B,
H2BC8, KRT8P14, LGSN, NPFFR1, SALL4P7, ARHGAP19-SLIT1, PBOV1, PCDHA7, NPAP1, LRIG2, RP11-355K23B.1, CTC-432M15.3, ZNF37BP, AC110926.4, RP11-139K1.2, PCDHGA1, CHAF1B, BNIP3P18, ZNF681, TTC39C, CEACAM22P, SPRYD4, MTFMT, RP11-307A17.2, MDM4,
RP3-363L9.1, CHODL, TMEM213, POLR1HASP, MORF4L1, RP11-734E19.1, ADGRD2, ZNF211, RAP1BP1, MRPS31P5, DYNLT2, MICD, RP11-74M13.4, ZNF665, DSCAM, NEK3, RP11-252A24.2, AC008264.4, RPL35AP23, NDUFA9P1, ACTG1P16, ZNF461, ETF1P1, HYKK, PRR19,
FBXL20, IL17RB, PCDHGB3, LRTOMT, ZBTB25, RP11-339B9.1, PCDHGA8, ASB3, OR13I1P, RRN3P1, RP11-111M22.2, HSBP1L1, USP8P1, RP4-635E18.9, H4C8, DAAM1, PCDHA9, NALF1, TADA1, CEP97, MRPL49P1, AMN1, RPL19P14, MUSK, THAP1,
PLPPR1, RP11-80H18.3, TRIM69, BRD8, RP11-681L4.2, SERTM1, ZNF726, ZNF716, HNRNPA1P72, GTF2IRD2, KLHL27, ZNF891, ZNF506, CFAP92, ZHX1, SPATA6L, MTCO3P21, GPR155, IZUMO2, PDE4C, RP11-637O19.3, TAS2R31, RPL22P19, ADAMTSL3, SPATA31G1,
HCAR1, H2BC20P, FAM171B, ARSG, ZNF93, FRMD1, TAS2R4, ABRAXAS1, SNTG1, GRM6, RP11-646I6.3, RP1-217P22.2, OR2B6, ATP6V1G1P7, CNPY4, FAM197Y2, AC016549.1, FZD3, MKRN9P, RPEL1, RP11-503N18.5, SPDYA, CELF4, ZNF253, HLA-W,
RP11-434I12.5, RP1-34B20.4, MBD5, KCNG4, FOXI3, TERB1, RPP30, NUP42, PCDHB13, RP3-405J10.2, RP11-478C6.5, MTND2P21, TNRC6B, AP5S1, USP49, ZNF791, ZNF419, ZNF568, ENPP6, RFTN2, C12orf43, FAM161A, KRT18P57, CTD-2245F17.3, ZNF566,
ZNF969P, NUDT9, RP11-562I5.1, SLC30A7, ZNF430, ABHD1, CCNB3P1, ZNF621, ZNF667, FXYD6, FBXO48, RP11-617J18.1, TMEM209, ZNF626, SRP68P3, KRTAP9-6, MICU1, PABPC1P7, CCR6, ZNF169, RP13-93L13.1, INTU, NGLY1, RGS1, ZNF624,
HFE, CATSPERB, ZNF844, RP1-34L19.1, PMS2P4, ZNF221, MAP1B, ZBTB8B, TMA16P2, RO60, ORC4, RBM4B, CTC-360J11.4, ZNF43, STMND1, TAS2R10, ACKR2, KRT42P, AC068522.4, FAM221A, TRMT10B, AC016582.2, ASB18, ZNF714, AC000095.12,
KRABD2, ARL17B, IKZF4, C1orf56, LLPH, CTC-359D24.3, CTD-2554C21.2, RUNDC3B, RP11-60E8.4, ONECUT3, KCTD19, RP13-395E19.4, PACRGL, RP11-820K3.3, HSPD1P3, CCDC121, C3orf70, BNIP3P4, IPO5P1, MRPS17P1, PKD1L2, RP11-124L9.1, CEACAMP10, ZNF14, CDC25C,
P2RX7, CD200R1, ZNF8, LRRC49, NUDT16L2P, CTD-2207L17.1, STXBP4, ZNF605, HNRNPA3P11, RP11-611O2.3, PGBD4, XPNPEP3, RP5-961K14.2, TMEM138, CTD-2666L21.1, CRCP, CA5A, CYP20A1, TRIM52, CFAP97D1, STYX, ZDHHC15, TRDV2, RPS2P41, THAP6,
RP11-482L11.1, ZNF814, OR7D2, CD300LD, ZNF286B, LYRM2, ZNF227, ZNF674, ZNF382, ZNF250, FAR2P3, RP11-367O10.1, ZNF570, PRPF39, ZNF397, CTD-2521M24.4, RP3-477O4.5, AP006285.1, FBXO46, HTR3B, ZNF597, ANKRD20A19P, BAZ2B, CTC-412M14.6
